Organism: Danio rerio
Source: ZFIN single-gene phenotypes, by affected structure or process
Aspect: biological process

Genes whose perturbation gives this phenotype (2):
- b3gat3 (beta-1,3-glucuronyltransferase 3 (glucuronosyltransferase I)): (delayed) b3gat3<hi307Tg/hi307Tg> ZDB-PUB-110110-31
- uxs1 (UDP-glucuronate decarboxylase 1): (delayed) uxs1<hi954Tg/hi954Tg> ZDB-PUB-110110-31

Further genes annotated to more specific terms (20):
- ptch1 (patched 1)
- ihha (Indian hedgehog signaling molecule a)
- gba1 (glucosylceramidase beta 1)
- foxe1 (forkhead box E1)
- gnptab (N-acetylglucosamine-1-phosphate transferase subunits alpha and beta)
- gpc4 (glypican 4)
- rnf2 (ring finger protein 2)
- wnt5b (wingless-type MMTV integration site family, member 5b)
- slc35b2 (solute carrier family 35 member B2)
- wls (Wnt ligand secretion mediator)
- sufu (suppressor of fused homolog (Drosophila))
- fam20b (FAM20B glycosaminoglycan xylosylkinase)
- ext2 (exostosin glycosyltransferase 2)
- spp1 (secreted phosphoprotein 1)
- trpm7 (transient receptor potential cation channel, subfamily M, member 7)
- xylt1 (xylosyltransferase I)
- psmb1 (proteasome 20S subunit beta 1)
- ptch2 (patched 2)
- wnt9a (wingless-type MMTV integration site family, member 9A)
- col11a2 (collagen, type XI, alpha 2)

Phenotype: endochondral bone morphogenesis
The process in which bones are generated and organized as a result of the conversion of initial cartilaginous anlage into bone.
Identifier: GO:0060350
Parent terms: is a bone morphogenesis
Child terms with annotated genes: endochondral ossification (15); cartilage development involved in endochondral bone morphogenesis (6)
